552-02
Homo sapiens, DGIdb

Targets (4):
- SCNN1G (sodium channel epithelial 1 subunit gamma): TdgClinicalTrial
- SCNN1A (sodium channel epithelial 1 subunit alpha): TdgClinicalTrial
- SCNN1B (sodium channel epithelial 1 subunit beta): TdgClinicalTrial
- SCNN1D (sodium channel epithelial 1 subunit delta): TdgClinicalTrial
